Gene set: lgr5
Species: Homo sapiens
Database: Harmonizome dataset GeneRIF Biological Term Annotations
Description: leucine-rich repeat containing G protein-coupled receptor 5.  (NCBI Entrez Gene Database, 8549)
Set type: biological term
Association: gene-biological term associations from literature-supported statements describing functions of genes
Measurement: association by literature curation

Genes (15):
- MIR142 (microRNA 142)
- CD44 (CD44 molecule (IN blood group))
- LGR5 (leucine rich repeat containing G protein-coupled receptor 5)
- LIN28B (lin-28 RNA binding posttranscriptional regulator B)
- WNT1 (Wnt family member 1)
- CTNNBIP1 (catenin beta interacting protein 1)
- OLIG2 (oligodendrocyte transcription factor 2)
- RSPO1 (R-spondin 1)
- NANOG (Nanog homeobox)
- ARRB2 (arrestin beta 2)
- CD24 (CD24 molecule)
- ABCG2 (ATP binding cassette subfamily G member 2 (JR blood group))
- PROM1 (prominin 1)
- CTNNB1 (catenin beta 1)
- LGR4 (leucine rich repeat containing G protein-coupled receptor 4)
